RFT1
Homo sapiens, Harmonizome dataset Pathway Commons Protein-Protein Interactions

RFT1 homolog (S. cerevisiae). This gene encodes an enzyme which catalyzes the translocation of the Man(5)GlcNAc (2)-PP-Dol intermediate from the cytoplasmic to the luminal side of the endoplasmic reticulum membrane in the pathway for the N-glycosylation of proteins. Mutations in this gene are associated with congenital disorder of glycosylation type In.[provided by RefSeq, Dec 2008] (NCBI Entrez Gene Database, 91869)

Link: http://www.ncbi.nlm.nih.gov/gene/91869
Set type: interacting protein
Association: protein-protein associations from low-throughput or high-throughput protein-protein interaction data
Measurement: association by data aggregation

Genes (305):
ABHD12, ACOT8, ACTB, AFG3L2, AIFM1, ALG1, ALYREF, ARCN1, ARL8A, ASPH, ATP1A1, ATP1B3, ATP2A2, ATP5F1A, ATP5F1C, ATP5F1D, ATP5MF, ATP5MG, ATP5MK, ATP5PB, ATP5PD, ATP5PF, ATP5PO, ATXN10, ATXN2L,
AUP1, AURKB, BAG2, BAX, BCAP31, BSG, BZW1, C1QBP, C3, CALM1, CANX, CCDC124, CCDC47, CCDC85C, CCT2, CCT5, CCT7, CDIPT, CEPT1, CHCHD3, CHCHD6, CHP1, CLPB, CLPP, CLPX,
CLTA, COX17, COX4I1, COX5A, COX6C, COXFA4, CPT2, CSE1L, CYB5B, CYB5R3, DAD1, DHCR7, DHRS7, DHRS7B, DNAJA1, DNAJA2, DNAJA4, DNAJC11, DNAJC7, DPM1, ECPAS, EEF1B2, EEF1G, EEF2, EIF2S1,
EIF4A1, ELOB, ELOC, EMD, EPHX1, EPRS1, ERLIN2, ESYT2, FAM162A, FAM186B, FANCD2, FANCI, FKBP8, GCN1, GID8, GIGYF1, GNB3, GTF3C3, GTF3C5, HACD3, HADHA, HADHB, HM13, HNRNPD, HNRNPDL,
HNRNPK, HNRNPM, HSD17B12, HSP90AA1, HSP90AB1, HSPA6, HSPBP1, IARS1, IMMT, IMPDH2, IRAK1, IRS4, KPNA2, KPNB1, KRTCAP2, LAMP1, LETM1, LMAN1, LMAN2, LRPPRC, LYPLAL1, M6PR, MAD2L1, MAIP1, MARS1,
MLF2, MLLT11, MMS19, MTA2, NAP1L1, NDUFA13, NDUFA5, NDUFA8, NDUFAF3, NDUFAF4, NDUFS3, NDUFS7, NEDD4, NIPSNAP1, NOMO3, NUCLEOLIN, NUP205, OSBPL8, PABPC1, PARP1, PCBP1, PCBP2, PCNA, PCYOX1, PGRMC1,
PGRMC2, PHB1, PHB2, PHGDH, PNKD, POLDIP2, POLR2H, PPP2CB, PPP2R1A, PPP2R1B, PPP2R5C, PPP6C, PRKDC, PSMD2, PSMD6, PTRH2, RAB10, RAB11A, RAB14, RAB1B, RAB21, RAB5C, RAB6A, RAB7A, RAD23A,
RANBP1, RANBP9, RBBP4, RCN2, RPL12, RPL13, RPL15, RPL17, RPL18, RPL19, RPL21, RPL22, RPL23, RPL23A, RPL26, RPL27, RPL29, RPL3, RPL35, RPL36, RPL4, RPL5, RPL6, RPL7, RPL8,
RPLP1, RPLP2, RPN1, RPN2, RPS14, RPS27, RPS28, RPS3A, RPS4X, RPS6, RPSA, RUVBL1, RUVBL2, SACM1L, SCAMP3, SCO2, SDF4, SDHA, SEC22B, SEC61A1, SEC61B, SERBP1, SFXN1, SKP1, SLC16A1,
SLC1A5, SLC25A1, SLC25A10, SLC25A11, SLC25A12, SLC25A13, SLC25A18, SLC25A3, SLC25A4, SLC25A5, SLC25A6, SLC37A4, SLC3A2, SMC4, SNRPF, SPTLC1, SRPRB, SRSF2, SSR1, SSR3, SSR4, ST13, STAT2, STAT3, STIP1,
STOML2, STUB1, SV2A, SYNGR1, SYNJ2BP, TAGLN2, TARS2, TECR, TFRC, TIMM10, TIMM23, TIMM50, TM9SF2, TMED10, TMED2, TMEM109, TMEM205, TMEM33, TMX1, TNPO2, TNPO3, TNS2, TOMM22, TOMM70, TRIM28,
TTC1, TUBB, TUBB2A, TUBB3, TUBB4A, TUBB4B, TUBB6, TXN, UBC, UBE2C, UFL1, UQCRC1, UQCRC2, USP7, VAMP3, VAPA, VAT1, VDAC1, VDAC2, VIM, XPO1, XPO5, XPOT, XRCC5, YBX1,
YWHAB, YWHAE, YWHAZ, ZMPSTE24, ZNG1F
